Gene list: Progressive familial heart block type 2
Species: Homo sapiens
Database: Enrichr library Rare Diseases AutoRIF ARCHS4 Predictions
Set type: genes associated with a disease
Resource: https://amp.pharm.mssm.edu/geneshot/

Genes (200):
A4GALT, ABLIM1, ABLIM3, AC013461.1, ACADVL, ACO2, ACTN2, ADCY5, ADCY6, ADPRHL1, ALPK2, ALPK3, ANKRD1, ATP2A2, ATRN, B4GALNT3, BSG, C14orf180, CACNA1C, CASQ2, CAST, CCDC9B, CD151, CD81, CDC42BPB,
CHPF, CHRM2, CKMT2, CLIC4, CLIC5, CLTB, CLUH, CMYA5, COL18A1, COX7A1, CRIP2, CSDC2, CSRP3, CTNNA1, CTNNA3, CYP2J2, DAG1, DCAF6, DES, DSP, DUSP3, EPAS1, ESRRA, EXOC6B, FABP3,
FHL2, FHOD3, FLII, FLNB, GATA4, GATA6, GJA3, GOT1, GPC1, GPD1L, GSN, HAND2, HDLBP, HHATL, HRC, HSPB3, HSPB7, HSPB8, ITGA7, ITGB5, JPH2, KANK2, KCNIP2, KIF13A, KIF1C,
KLHL31, LAMA2, LAMB2, LDB3, LDHD, LGALS3BP, LIMS2, LMOD2, LRRC10, MAOB, MAP3K6, MAP4, MAP7D1, MAPKAPK2, MFN2, MLIP, MMP15, MRAS, MXRA7, MYBPC3, MYH6, MYH7, MYL2, MYL3, MYL4,
MYL7, MYL9, MYO18A, MYO18B, MYO1C, MYOCD, MYOM1, MYOM2, MYOM3, MYOZ2, MYZAP, NDST1, NEBL, NEK7, NFE2L1, NHERF2, NKX2-5, NMRK2, NOMO1, NPPA, NPPB, NPY6RP, NRAP, NUCB1, OGDH,
PACSIN3, PALLD, PALM2AKAP2, PAM, PDE1C, PDE4DIP, PDLIM5, PGM5, PKP2, PLEKHA7, PLN, POPDC1, POPDC2, PPFIBP1, PPP1R12B, PRKACA, PRSS42P, PRSS44P, PTP4A3, PTPRM, PVR, PYGB, RBM24, RHOQ, RP11-415I12.2,
RRBP1, RYR2, S100A1, SCN5A, SERPINF1, SH3RF2, SHB, SLC12A4, SLC20A2, SLC25A4, SLC27A6, SLC39A14, SLC39A7, SLC41A1, SLC4A3, SMPX, SMTN, SMYD1, SNTA1, SORBS1, SORBS2, SPHKAP, SPTBN1, SRL, STYXL2,
SVIL, SYNPO, SYNPO2L, TBX20, TBX5, TECRL, TGFBR2, TINAGL1, TJP2, TMBIM1, TMEM63B, TNNC1, TNNI3, TNNI3K, TNNT2, TNS1, TNS2, TOM1L2, TRIM63, TRIP10, TSPAN9, UNC45B, WFS1, XIRP1, ZBTB47
